Levilactobacillus brevis ATCC 367: curated Gene Ontology annotations
Source: UniProt-GOA
Evidence codes: IDA direct assay; ISS sequence or structural similarity

(2E,6E)-farnesyl diphosphate synthase activity (molecular function, GO:0004337)
- LVIS_0975 (Farnesyl diphosphate synthase): enables, IDA PMID:23493556

aminopeptidase activity (molecular function, GO:0004177)
- pip (Proline iminopeptidase): enables, ISS

bacterial microcompartment (cellular component, GO:0031469)
- pduL (Phosphate propanoyltransferase): located in, ISS

trans, trans-farnesyl diphosphate biosynthetic process (biological process, GO:0045337)
- LVIS_0975: involved in, IDA PMID:23493556
